# neurodevelopmental disorder with language delay and seizures

Organism: Homo sapiens
Source: Rat Genome Database disease ontology annotations
Evidence codes: IAGP association of genotype and phenotype

An autosomal recessive intellectual developmental disorder characterized by early-onset seizures and global developmental delay with intellectual disability and speech delay that has material basis in homozygous or compound heterozygous mutation in the TIAM1 gene on chromosome 21q22.

Genes annotated directly (1):
- TIAM1 (TIAM Rac1 associated GEF 1): IAGP from ClinVar; IAGP from OMIM; IAGP from ClinVar PMID:25741868

Identifier: DOID:0070444
Synonyms: NEDLDS; TIAM1-RELATED CONDITION
Parent terms: is a autosomal recessive intellectual developmental disorder; is a epilepsy; is a Language Development Disorders
